Type II pneumocyte - Respiratory System
Homo sapiens, Enrichr library HuBMAP ASCTplusB augmented 2022

Set type: marker genes of a cell type
Resource: https://hubmapconsortium.github.io/ccf-asct-reporter/

Genes (101):
- ACKR1 (atypical chemokine receptor 1 (Duffy blood group))
- AGR3 (anterior gradient 3, protein disulphide isomerase family member)
- AGTR2 (angiotensin II receptor type 2)
- AIF1 (allograft inflammatory factor 1)
- ALOX15B (arachidonate 15-lipoxygenase type B)
- AQP4 (aquaporin 4)
- ATP13A4 (ATPase 13A4)
- C16orf89 (chromosome 16 open reading frame 89)
- C1QA (complement C1q A chain)
- C1QB (complement C1q B chain)
- C1QC (complement C1q C chain)
- CCL14 (C-C motif chemokine ligand 14)
- CCL18 (C-C motif chemokine ligand 18)
- CCL21 (C-C motif chemokine ligand 21)
- CCL23 (C-C motif chemokine ligand 23)
- CD300A (CD300a molecule)
- CD300LF (CD300 molecule like family member f)
- CD52 (CD52 molecule)
- CD86 (CD86 molecule)
- CD93 (CD93 molecule)
- CLDN18 (claudin 18)
- CLEC10A (C-type lectin domain containing 10A)
- CLIC5 (CLIC family member 5)
- COX4I2 (cytochrome c oxidase subunit 4I2)
- CPA3 (carboxypeptidase A3)
- CSF2RB (colony stimulating factor 2 receptor subunit beta)
- CSF3R (colony stimulating factor 3 receptor)
- CTSE (cathepsin E)
- CTSG (cathepsin G)
- CXCL17 (C-X-C motif chemokine ligand 17)
- CYP2B7P (cytochrome P450 family 2 subfamily B member 7, pseudogene)
- CYP4B1 (cytochrome P450 family 4 subfamily B member 1)
- DUOXA1 (dual oxidase maturation factor 1)
- ECRG4 (ECRG4 augurin precursor)
- F11 (coagulation factor XI)
- FCGR3A (Fc gamma receptor IIIa)
- FCN3 (ficolin 3)
- FGR (FGR proto-oncogene, Src family tyrosine kinase)
- FMO2 (flavin containing dimethylaniline monoxygenase 2)
- FOLR2 (folate receptor beta)
- GGTLC1 (gamma-glutamyltransferase light chain 1)
- GIMAP4 (GTPase, IMAP family member 4)
- GIMAP5 (GTPase, IMAP family member 5)
- GIMAP6 (GTPase, IMAP family member 6)
- GIMAP8 (GTPase, IMAP family member 8)
- GKN2 (gastrokine 2)
- HCK (HCK proto-oncogene, Src family tyrosine kinase)
- HK3 (hexokinase 3)
- HLA-DOA (major histocompatibility complex, class II, DO alpha)
- HLA-DPA1 (major histocompatibility complex, class II, DP alpha 1)
- HLA-DRA (major histocompatibility complex, class II, DR alpha)
- HLA-DRB1 (major histocompatibility complex, class II, DR beta 1)
- IGHA1 (immunoglobulin heavy constant alpha 1)
- IGHG3 (immunoglobulin heavy constant gamma 3 (G3m marker))
- IGHM (immunoglobulin heavy constant mu)
- IGKC (immunoglobulin kappa constant)
- IGLC2 (immunoglobulin lambda constant 2)
- JAML (junction adhesion molecule like)
- JCHAIN (joining chain of multimeric IgA and IgM)
- LILRB2 (leukocyte immunoglobulin like receptor B2)
- LPL (lipoprotein lipase)
- LY86 (lymphocyte antigen 86)
- LYZ (lysozyme)
- MARCO (macrophage receptor with collagenous structure)
- MCEMP1 (mast cell expressed membrane protein 1)
- MNDA (myeloid cell nuclear differentiation antigen)
- MPEG1 (macrophage expressed 1)
- MRC1 (mannose receptor C-type 1)
- MS4A15 (membrane spanning 4-domains A15)
- MS4A4A (membrane spanning 4-domains A4A)
- MS4A7 (membrane spanning 4-domains A7)
- NAPSA (napsin A aspartic peptidase)
- NCF4 (neutrophil cytosolic factor 4)
- PEBP4 (phosphatidylethanolamine binding protein 4)
- PGC (progastricsin)
- PIGR (polymeric immunoglobulin receptor)
- PLA2G1B (phospholipase A2 group IB)
- RAMP3 (receptor activity modifying protein 3)
- RETN (resistin)
- RNASE1 (ribonuclease A family member 1, pancreatic)
- RNASE6 (ribonuclease A family member 6)
- SCGB1A1 (secretoglobin family 1A member 1)
- SCGB3A1 (secretoglobin family 3A member 1)
- SFTA2 (surfactant associated 2)
- SFTPA1 (surfactant protein A1)
- SFTPA2 (surfactant protein A2)
- SFTPB (surfactant protein B)
- SFTPC (surfactant protein C)
- SFTPD (surfactant protein D)
- SIGLEC1 (sialic acid binding Ig like lectin 1)
- SIGLEC7 (sialic acid binding Ig like lectin 7)
- SLC34A2 (solute carrier family 34 member 2)
- SLC46A2 (solute carrier family 46 member 2)
- TMEM273 (transmembrane protein 273)
- TPSAB1 (tryptase alpha/beta 1)
- TPSB2 (tryptase beta 2)
- TREM2 (triggering receptor expressed on myeloid cells 2)
- TYROBP (transmembrane immune signaling adaptor TYROBP)
- VSIG4 (V-set and immunoglobulin domain containing 4)
- WDFY4 (WDFY family member 4)
- WIF1 (Wnt inhibitory factor 1)
